mitotic intra-S DNA damage checkpoint signaling
Candida dubliniensis CD36, Gene Ontology annotations

A mitotic cell cycle checkpoint that slows DNA synthesis in response to DNA damage by the prevention of new origin firing and the stabilization of slow replication fork progression.

Identifier: GO:0031573
Synonyms: intra-S DNA damage checkpoint; mitotic intra-S DNA damage checkpoint; signal transduction involved in intra-S DNA damage checkpoint
Parent terms: is a mitotic DNA damage checkpoint signaling
Aspect: biological process
Evidence codes: IEA electronic annotation

Genes annotated directly: acts upstream of or within, IEA (9):
CD36_60470, CD36_65610, CDC28, CDC45, CDC7, MEC1, MEC3, MRE11, RAD53
